Organism: Mus musculus
Source: miEAA, miRTarBase mature

microRNAs (4):
mmu-miR-181a-5p mmu-miR-758-3p mmu-miR-34b-5p mmu-miR-136-5p

microRNA set: Oxr1
